NGFR (Homo sapiens): relations recorded in MSigDB transcription factor motif sets

NGFR has its expression controlled by SOX9; TCF3; ZBTB14; ZEB1.